Organism: Homo sapiens
Source: ChEA3 tissue library, heart
Content: genes co-expressed with the factor in samples of this tissue

Co-expressed genes (300):
PHF20L1, SFT2D2, DTX3L, RAB3GAP2, TSC1, PPIP5K2, SENP6, SAMD9L, ERBIN, GTF2A1, KDM7A, KMT2C, ZNF514, DCUN1D1, USP15, CNOT8, CDS2, FGD5, MACO1, ZNF217, TMEM87B, SMCHD1, PHIP, MCMBP, SPATA18,
PROCR, PTPN18, HPSE, RAB27A, TOP3A, TLCD4, UBA7, TIFA, CCSAP, IL16, RTN3, PRICKLE3, RP11-231P20.2, NBPF2P, IKZF1, NFAM1, RP11-1109M24.7, LAMTOR5P1, HNRNPA3P4, ADGRE3, ST13P13, RP3-369A17.6, C9orf40, STK38L, OOSP1,
SPOPL, CD300A, GLI1, ALOX15, MAP3K1, ADGRE1, LYN, MGAM, ZFYVE27, TRA2A, SUOX, PFKFB4, VPS13B, SEC62, PPM1A, NIN, PTENP1, SIGLEC10, ENTPD4, GLIPR2, GLRX5, RSL24D1, RALGAPA1, CORO1A, TFDP1,
PCNX1, CLC, UBQLN4, MIDN, KIDINS220, MED13L, PIK3AP1, TACC1, DOCK9, ACER2, AC063976.7, NCOA1, ZNFX1, PREX2, KLF7, ELK4, NUMB, RP5-1049G16.4, ABCA6, CELF2, RPS12P5, F8, INVS, TMEM154, DGKE,
SHPRH, BMPR2, ST8SIA6, LATS1, UBE2N, RNF10, LRRC57, RP11-1110J8.1, FRYL, PURA, RP11-1198D22.1, ZNF585B, ANO2, RFTN2, ASH1L, CNOT6L, FOXO3, GOLGA4, PHC3, AL136097.1, SLCO3A1, AFF1, CEP112, IFNAR1, HECW2,
KLF2, NUFIP2, MKLN1, NEGR1, RBMS3, TSC2, SORL1, NAP1L4P1, AGO3, CLCN3, NPHP3, GUSBP3, EFR3A, USP45, CPNE8, SPAG9, DDX39A, RP11-648O15.1, TAS2R4, TMOD2, ANKLE2, GK5, ARHGDIB, RBMS1P1, CLN5,
ZNF562, GVINP1, ZBED6, RP4-701O16.5, PLXNC1, AL365202.1, HOOK3, LRCH3, ZNF264, RBMS2, SYNE1, TBC1D8B, PARP14, RP11-288H12.3, TMEM123, PNRC1, ASB3, ARHGAP21, CCDC68, RUFY2, SNTB2, ALPK1, GRB10, KRT18P15, ZNF37A,
PDE12, PTPRG, AC073065.3, ADGRF5, TRMT10B, STK3, AHCTF1, ADD1, ATP5PDP4, PEAK1, FLT1, MYCBP2, RGPD8, CFLAR, CAP2P1, SIDT1, GLIPR1L2, AKAP11, MAP3K2, PEX26, RP11-15J10.8, TMEM212, CTD-2245F17.3, NHLH2, BRD10,
RP11-454F8.2, FCRL2, RPL12P20, TCF4, RP11-169L17.3, CAMSAP2, PDZD8, SOS1, FBXL20, ZNF619, BRDT, DDX60L, ZNF841, SECISBP2L, SETD7, INSYN2A, SYNE2, RASAL2, USP47, TCEANC2, EXOC8, HERC4, CCDC66, POLK, SCAF11,
NMT2, RP11-536C10.3, TRIM38, PDE10A, PDE6A, DDX6, REV3L, AKT3, MAML2, MACF1, CFAP54, XRRA1, FGD4, RP13-228J13.8, ATP11B, GDAP2, MBD5, XPNPEP3, VCPIP1, PCNX4, FLNB, HSPA4L, CCDC144CP, BTBD7, FNDC3B,
ZNF26, PHACTR2, RAPGEF2, NR2C2, UTRN, NPFFR1, N4BP2L2, ZNF407, TACC3, ESYT2, RLIMP1, UNC80, OTULIN, RUFY3, BICRAL, FAM9C, CEP350, ITPR1, HCFC2, ABCA9, ANKAR, SETX, HERPUD1, ZNF506, AC008914.1,
ITGA1, FCHO2, PKD1L1, HIPK3, PNLIPP1, RALGAPA2, APC, INTU, ARFGEF1, ZHX1, USP8, TMEM213, SLFN11, ZNF136, MEGF11, ZNF81, TEP1, MTAP, PTPRB, ZNF750, UGGT1, SAMD8, HERC2P2, XIAP, PLCB1

Transcription factor: NCOA3 (nuclear receptor coactivator 3)
